Organism: Mus musculus
Source: RegNetwork

Targets (1):
- Cdkn1a (cyclin dependent kinase inhibitor 1A)

Regulator: Irx5 (Iroquois homeobox 5)
